Organism: Mus musculus
Source: miEAA, miRWalk GO mature

microRNAs (5):
- mmu-miR-324-3p
- mmu-miR-9-5p
- mmu-miR-758-3p
- mmu-miR-181a-5p
- mmu-miR-15a-5p

microRNA set: GO0032968 positive regulation of transcription elongation from rna polymerase ii promoter
